Organism: Macaca mulatta
Source: Gene Ontology annotations
Aspect: biological process
Evidence codes: IBA biological aspect of ancestor; IEA electronic annotation

Genes annotated directly (5):
- FBXO47 (F-box protein 47): involved in, IEA
- MAJIN (membrane anchored junction protein): involved in, IBA; IEA
- SUN1 (Sad1 and UNC84 domain containing 1): involved in, IEA
- TERB1 (telomere repeat binding bouquet formation protein 1): involved in, IBA; IEA
- TERB2 (telomere repeat binding bouquet formation protein 2): involved in, IBA; IEA

GO term: meiotic attachment of telomere to nuclear envelope
The meiotic cell cycle process in which physical connections are formed between telomeric heterochromatin and the nuclear envelope, facilitating bouquet formation.
Identifier: GO:0070197
Parent terms: is a chromosome attachment to the nuclear envelope; is a meiotic cell cycle process; part of meiotic telomere tethering at nuclear periphery
